miR-141-3p/200a-3p
Homo sapiens, TargetScan Human 7.2

Method: predicted from conserved seed matches in 3' UTRs; 8mer sites are usually the strongest, then 7mer-m8 and 7mer-A1

Predicted targets whose best site is 7mer-a1 (108):
AKIRIN1 ANK2 ARHGAP24 ARK2N ATF7IP BACH2 BAZ2B BEND4 BNC2 BRMS1L CADM2 CAMSAP1 CASTOR2 CBX1 CCNT2 CDC42 CDK6 CDON CGGBP1 CORO1C CRACD DCX DONSON DUSP7 DZIP1
EGR2 EIF5 ELL2 EVX2 FBRS FBXL19 FLI1 FOXA2 FOXP2 FZD4 G3BP2 GDF6 GEMIN5 GNPTG GPHN GPR174 H1-0 HIPK2 HNRNPAB HS2ST1 IGDCC4 JAG1 JMJD1C KDM3A KHDRBS3
KIAA1549L KLF3 KMT2C KPNA4 LRP1B LYSMD3 MACO1 MAGI2 MAP3K2 MAPK6 MATR3 MBOAT2 MEGF9 MEIS2 MFN1 MPRIP MSL1 MYO9A NAA50 NXPH1 ONECUT1 OSBPL1A PAPLN PDHB PGM2L1
PHF21A PLCXD3 PPP3R1 PRDM10 PRICKLE1 RAB30 RAG1 RANBP9 RGS7BP RNF11 RRP15 SCEL SIX1 SLC17A6 SLC71A1 SOX6 SPATS2 SPOCK2 SPPL2A SPRY4 SRM TANC2 THOC2 TMEM216 TMEM237
TOM1L2 TRAPPC8 TREH XIAP YY1 ZFAND5 ZNF638 ZNF804B

Predicted targets whose best site is 7mer-m8 (468):
OLFM1, UBE2Z, ELAVL4, CELF6, APPBP2, ZCCHC3, CXXC4, DOLPP1, CXADR, RALGPS2, UBE3A, TENM3, PCGF3, SLC35C1, MSANTD4, DSEL, ATG7, RHEB, SMARCE1, MYO5A, HOXC13, HNRNPR, MPPED2, SNX27, ULK2,
PLAGL2, PCNX4, CADM1, SETD9, RTL9, NRP2, RASSF8, TRIM23, NRCAM, CAMSAP2, SIAH1, MSH6, GPC2, CNP, NDNF, SUPT6H, LAMTOR3, LHX1, LMLN, RFX1, ERC2, HNMT, MINDY3, HECTD1, MIER3,
RPH3AL, ATAD2B, MAP4K4, NIPBL, ZNF207, KCTD12, TTBK2, ZBTB16, CCNL2, TNPO3, MTPN, NUFIP2, SLAIN2, STAT5B, B3GALT1, HLF, SFPQ, SFT2D2, MGAT5, NFASC, PAN2, SPRYD3, STX7, CDK17, PDXP,
HDIP1, SERINC1, AGPS, SHROOM4, SAMD8, CHRDL1, AMOTL1, PFKM, LRATD2, ENPP5, GMEB1, KIAA0408, TNR, PLEKHB1, MAPK1, SNAP91, NABP1, RNF185, DIS3, LMBR1, SLC25A3, ANKRD50, DCP2, RASA2, GPR12,
SESN2, SCN9A, ZNF641, MBTPS2, PROSER2, NDFIP2, RAB5A, PDCD4, C1GALT1, GPR137B, TIAL1, CDH10, GRIN2D, GNL1, TENT2, FRMD4A, FOXP1, GPAT4, SLC35D1, C1orf35, NAP1L4, CCDC6, NCAN, AGFG2, PCDH8,
HIPK3, MTCL3, SLC14A1, RMP24, ZNF385D, ZNF704, MBTD1, PHLPP1, NEXMIF, EPCIP, GPR137C, MNAT1, PCM1, ZBTB18, HIC2, SIDT2, CRMP1, YAP1, ZKSCAN1, KDM2B, GPC6, PBX1, PAPOLG, BAHD1, CCDC85C,
MBNL3, LENG8, FSD1L, NR6A1, DDX5, MTA3, TAF12, SUV39H2, CDC25A, MOCS2, RCOR3, EGLN1, SEPTIN7, CDV3, CDK8, MTSS1, CSNK2A1, TXLNG, SLC6A5, AC025283.2, PLEKHA8, GAB1, CPEB4, SLC29A2, SLC16A7,
TNRC6C, PGRMC1, ABCE1, FOXN3, ELAVL2, TRIM13, FAM8A1, RAPGEF2, SPOPL, DCTN6, ATP6V1B2, TP53INP1, ARHGEF18, RGS17, ATF5, GRIN3A, FLJ20373, CLOCK, TNFAIP3, ADGRL2, TTPAL, CFAP97, ANKFY1, APOLD1, ASXL3,
WDR26, AFF1, MAPRE2, STXBP5, LGALSL, MARCHF7, RBMS1, RUNX1, FBRSL1, CANX, KCNJ2, COG8, NPC1, BAP1, STXBP1, SIRT1, NUMBL, KPNA3, PALM2AKAP2, ZNF281, FNDC3B, PSMD11, GPRC5C, ZNF609, ZNF592,
ZNF516, NPTX1, IDE, SREK1, TLN2, RAD54L2, FKBP5, SYT6, OTUD3, LPIN2, GJC1, AKAP2, SDC2, PDS5B, SEPTIN8, OGT, BCAP29, CLIP2, WIPF1, CUL4B, SLC1A1, DYNLL2, CFL2, DHX40, DLG3,
UBASH3B, BMAL1, CACNA1I, GNG7, FBXL20, PSMF1, NRXN1, PSEN1, SHISA5, C1orf21, IGF2BP2, GRHL2, OLIG3, GSKIP, SLC5A3, FOXJ3, SFXN1, IRS2, VWC2L, TTYH2, ZNF629, HAUS3, NUDCD1, ENSG00000241489, CSNK1A1,
ATP6V1A, KHDRBS2, SYNCRIP, POU3F2, DMXL1, TMEM70, STX16, TFAP2A, ZBTB46, PRELID3B, TSPAN4, NCOA2, PPP2R2B, PITPNB, PLEKHA7, CBX5, PDZD2, HOXB5, HSPA13, PPT2, TCF23, B3GNT2, CEP170, SMG7, CACNA1E,
LUZP6, RAP2C, NRIP3, DRD2, MED13L, UBA6, CCDC80, DIP2B, XKR7, IGF2BP1, QKI, CALU, ADD3, RNF44, PLXNC1, DAPK1, ZNF618, CSF3, STAT5A, GRB2, HECW1, TFRC, LHX6, SNAP25, NCOA3,
PDF, KIF1C, ARL5A, SPDL1, H2AZ1, PPP2R5E, ARHGAP23, TTR, HMGB1, GPM6B, TCF21, LYPD6, CUL3, MMP16, SIPA1L2, TRMU, CELF1, IGF1R, ATP1B1, CDC42BPB, EPN1, ATP2A2, NCAM1, ACVR2A, DUSP1,
CTBP2, MOB3B, SIK1, GAD2, ENAH, ATP6V1C2, PLXNA3, MDGA1, NFYB, MED20, PPP2R2A, SLC38A2, TNPO1, SEC11A, CD47, BCL2L13, USP9X, CSNK1G3, SLC39A9, DPYSL3, ZDHHC7, KIF17, NFIA, GPD1, PTEN,
ELF2, MARCHF1, NR2C2, DNAAF9, EMSY, VPS26B, CDS2, TM9SF4, FGF13, KCNC2, WNT5A, WAPL, CNOT2, CNTN1, GPR6, SIM2, LONRF2, BBX, PPP1R3G, METTL24, CFAP44, FOXJ1, KATNAL1, ANKLE2, ST3GAL3,
WDR81, VAMP4, OSBPL11, PAQR9, IRF2BPL, DEK, PTP4A1, BRD4, NUCKS1, TSHZ3, PRKD1, SRC, ENSG00000272617, SYT4, MARK1, RBM20, KAT6B, SLC23A2, RBM47, SLC18A2, KLHDC10, ST3GAL5, IGSF6, SOCS7, POU4F1,
METTL9, YTHDC1, MMP24, TNKS2, CACNA2D1, NAP1L1, RAB38, HNRNPF, HYCC2, RAD23B, SIRAL1, ZNF436, DAB1, MBD5, WDR31, CPD, SRSF10, PLCL1, POU3F3, SCAF8, HOXA11, SNRK, LUC7L3, FAXC, PITX2,
RSPO3, DYRK2, ZNRF2, ARFGEF2, BHLHE40, MACF1, SYNPO2, STK35, NXPH2, GLRX, PPP2CA, GCNT4, LRRC1, PXK, AMPD2, TET3, ZMPSTE24, IFNAR1

Predicted targets whose best site is 8mer (329):
IGF2 ANO6 KEAP1 NRP1 PRKACB CEP15 TTC28 RTN4RL1 TNS1 UGT1A6 C21orf91 AGFG1 CREBRF ZFR LYPLA1 RNF38 UGT1A10 GCNT2 KLHDC2 CHP1 MICAL2 ENSG00000267561 VPS13B PLAG1 C6orf120
SNX18 PANK3 GPR75 LPAR3 PGRMC2 REEP3 PLXNA4 NPAS3 TTLL7 UGT1A1 FUS QSER1 RBM33 PPP1R15B CLASP2 RNF115 RHOBTB1 NECAB1 CRLF3 ELK3 E2F3 BRD3 RALGPS1 APOH DCUN1D3
MVB12B UGT1A5 RNFT1 WTAP UBE2V2 NSD3 EDEM1 EIF4EBP2 OSBPL6 DR1 TNKS TIAM1 TMEM129 TMEM170B SOX5 PLXDC1 FRMD6 UGT1A9 ATRN CDC14A WDFY3 ATXN1 TRAM2 GMPS FAM184B
TLCD4 ARL4A TNIK URGCP VCAN FNBP1L PAPPA LDLRAD4 GREB1L GATA6 OXSR1 DMWD GNA13 SEC24A PPM1L HMGCS1 ALG2 PRKAR1A SCN7A DSTYK SON YWHAG SLC30A1 PEG3 ACO1
PEX5 TRHDE PLCB4 MAP2K4 TFAP2C SORBS2 MYRIP MN1 SREK1IP1 NR3C1 ZNF660 PLEK BRWD1 SLC20A1 SMC5 SRCAP TNS3 IRAK1BP1 TMEM130 WDR43 AKAP11 DOCK4 FBXL2 PPP4R2 DNAJC13
MAGED4 GTPBP8 KCTD20 B3GNT5 PTPRD P2RY1 CTNND2 TMEM192 LPGAT1 GATA3 MAGED4B CCND2 USP53 BRI3BP ADRB1 ZEB2 GPR63 NCKAP5 RARB TCERG1 TCF4 FAM168A SOX17 KMT2A CRIP2
MEMO1 CHD9 ASXL1 PTCH1 VRK1 TET1 ATXN7L1 MYT1L RANBP6 UNC5C MYBL1 BEND3 MAP2K7 LSAMP ELMOD2 ZEB1 MTMR12 NUP98 PEAK1 UGT1A3 DNAH17 SPAG9 RNF145 HDAC4 CHD2
IFFO2 RHPN2 ATP8A2 SLC6A9 SAR1A LPP DUSP3 TMED9 TENT5C STRN STAT4 HARBI1 FBXW2 MNX1 ACOT7 HCAR2 KLF6 MARCHF6 MTF2 FHIP2A TCF12 ATP8A1 ABL2 NIPAL3 CYP26B1
STIMATE IPO5 ANP32E STAG1 UGT1A8 OGFRL1 DLC1 CCNE2 PPM1E RYBP ERG EXOC7 MBNL1 FNIP2 CDK13 SKIC3 HIPK1 CERS6 THRB RAB10 NME1 POLR3A PAQR5 ZNHIT3 TNRC6B
MTCL1 CEP43 ZBTB34 FOXC1 ZCCHC24 PHLPP2 LRRC8A FOXA1 SOCS5 SUGT1 ZBTB20 RBM24 HCAR3 MCOLN3 SEMA6A CIAO1 GIGYF1 APBB2 IKZF2 ATF6 PIGW TGFB2 SP4 ELMOD1 SERPINC1
PTPRG GNAI1 MYH10 RFX7 TAPT1 HMG20A GLCCI1 FAM168B EPHA7 ESRRG PAX3 EPHA2 S100PBP CBL CDC42EP3 THSD7A UGT1A4 GOLM1 LMO3 HCN1 EPGN BACE1 EXOC5 CHKA YPEL5
ATXN7 KIF3A MIER1 SCHIP1 ANKRD44 ITSN1 NEK6 EVI5L CLCN5 SOX11 WWTR1 KRT222 TMEM135 YAF2 SAXO6 CALCR IQCJ-SCHIP1 PHYHIPL TADA1 PRKCE GSG1 ABHD18 PRELID2 TSC1 UACA
ARID5B KLF12 YTHDF2 HTR2A MAP7D1 RWDD4 TAB2 RBM7 RIMS1 CDC25B ZNF644 SLC38A9 UBE2G1 PHB2 SCD5 FAM220A ESCO1 HGF SOBP RORA PTCHD3 MIB1 FAM91A1 KIAA1958 VSIG8
STX2 ITPRIPL2 UGT1A7 ETNK1
